CTCF_kidney epithelial cell_hg19_2
Homo sapiens, Harmonizome dataset ENCODE Transcription Factor Binding Site Profiles

Set type: transcription factor binding site profile
Association: gene-transcription factor binding site profile associations by binding of transcription factor near transcription start site of gene in cell line
Measurement: transcription factor DNA-binding by ChIP-seq

Genes (2165):
A1BG-AS1, A2ML1, AAA1, AAAS, AADAT, AAK1, AAMDC, AANAT, AARS2, AASDHPPT, AASS, AATF, ABCA1, ABCA15P, ABCA17P, ABCA2, ABCA3, ABCA7, ABCB10, ABCB6, ABCB8, ABCB9, ABCC1, ABCC10, ABCC3,
ABCC4, ABCC5, ABCD1, ABCD4, ABCE1, ABCF3, ABHD13, ABHD14A, ABHD14A-ACY1, ABHD14B, ABHD15, ABHD17C, ABHD18, ABHD3, ABHD4, ABHD5, ABHD6, ABHD8, ABI1, ABLIM3, ABR, ABT1, ABTB1, ABTB2, ABTB3,
ACAA1, ACAD10, ACAD11, ACAD8, ACADVL, ACAP3, ACAT1, ACBD4, ACBD5, ACBD6, ACBD7, ACCS, ACD, ACER2, ACER3, ACHE, ACIN1, ACKR3, ACLY, ACO1, ACOT11, ACOT12, ACOT13, ACOT4, ACOT7,
ACOX1, ACP1, ACP2, ACRV1, ACSF2, ACSL3, ACSM1, ACSS2, ACTA2, ACTB, ACTC1, ACTG1, ACTL10, ACTL6A, ACTL8, ACTL9, ACTN1, ACTR1A, ACTR1B, ACTR3, ACTR3C, ACTR6, ACTR8, ACTRT3, ACVR1,
ACVR1C, ACVR2A, ACY1, ACYP1, ACYP2, ADAM11, ADAM12, ADAM15, ADAM17, ADAM22, ADAM23, ADAM30, ADAM32, ADAM9, ADAMTS1, ADAMTS10, ADAMTS12, ADAMTS14, ADAMTS15, ADAMTS16, ADAMTS17, ADAMTS19, ADAMTS2, ADAMTS20, ADAMTS3,
ADAMTS5, ADAMTS6, ADAMTS7, ADAMTS8, ADAMTS9, ADAMTS9-AS2, ADAMTSL2, ADAMTSL3, ADAMTSL4, ADAMTSL5, ADAP1, ADAP2, ADCK1, ADCK5, ADCY1, ADCY4, ADCY5, ADCY8, ADD2, ADGRA2, ADGRA3, ADGRB2, ADGRB3, ADGRG3, ADGRG6,
ADI1, ADIRF, ADISSP, ADK, ADM, ADM5, ADNP, ADO, ADORA1, ADORA2B, ADPGK, ADPRM, ADPRS, ADRA1A, ADRA1B, ADRA1D, ADRA2A, ADRA2B, ADRA2C, ADRB3, ADRM1, ADSL, ADSS1, ADSS2, AEBP1,
AFAP1L2, AFF1, AFG3L2, AFMID, AFP, AFTPH, AGA, AGAP1, AGAP11, AGAP2, AGAP3, AGBL1, AGBL2, AGBL3, AGBL5, AGFG1, AGMAT, AGO1, AGO2, AGPAT2, AGPAT5, AGRN, AGTRAP, AHCY, AHCYL1,
AHNAK, AHSA1, AHSG, AIF1L, AIFM2, AIG1, AIMP2, AIP, AIPL1, AIRIM, AJAP1, AJM1, AJUBA, AK3, AK5, AK9, AKAP1, AKAP12, AKAP5, AKAP7, AKAP8L, AKIRIN2, AKR1A1, AKR1B1, AKR1B15,
AKR1C2, AKT1, AKTIP, ALAD, ALCAM, ALDH16A1, ALDH1A2, ALDH1B1, ALDH3A2, ALDH3B1, ALDH5A1, ALDH6A1, ALDH7A1, ALDH9A1, ALDOA, ALDOC, ALG10, ALG10B, ALG11, ALG13, ALG1L1P, ALG2, ALG3, ALG5, ALG9,
ALK, ALKBH1, ALKBH2, ALKBH5, ALKBH6, ALKBH8, ALMS1, ALOX12, ALOX12P2, ALOXE3, ALPK3, ALPL, ALS2, ALS2CL, AMACR, AMDHD1, AMDHD2, AMER1, AMFR, AMIGO2, AMIGO3, AMMECR1L, AMN1, AMPD3, AMZ1,
ANAPC1, ANAPC10, ANAPC2, ANAPC4, ANG, ANGEL1, ANGPT1, ANGPT2, ANGPTL4, ANGPTL5, ANK2, ANK3, ANKAR, ANKFY1, ANKH, ANKHD1, ANKHD1-EIF4EBP3, ANKIB1, ANKK1, ANKLE1, ANKLE2, ANKMY1, ANKRD10, ANKRD11, ANKRD12,
ANKRD13B, ANKRD13C, ANKRD13D, ANKRD17, ANKRD18A, ANKRD18B, ANKRD18DP, ANKRD19P, ANKRD2, ANKRD20A2P, ANKRD20A3P, ANKRD20A4P, ANKRD20A5P, ANKRD20A8P, ANKRD28, ANKRD30BL, ANKRD31, ANKRD33B, ANKRD34C, ANKRD36, ANKRD36B, ANKRD37, ANKRD39, ANKRD45, ANKRD46,
ANKRD50, ANKRD52, ANKRD53, ANKRD54, ANKRD6, ANKRD63, ANKRD9, ANKS6, ANO3, ANO5, ANO6, ANO8, ANO9, ANOS1, ANP32B, ANP32E, ANTXR1, ANTXR2, ANXA11, ANXA2, ANXA2P2, ANXA2R, ANXA3, ANXA4, ANXA5,
ANXA6, ANXA7, AOC2, AOX1, AP1AR, AP1G2, AP1S2, AP1S3, AP2A2, AP3B1, AP3M1, AP3M2, AP3S1, AP4B1, AP4E1, AP5M1, AP5S1, APAF1, APBA1, APBA2, APBA3, APBB1IP, APBB2, API5, APLF,
APLN, APMAP, APOA1, APOA2, APOA5, APOB, APOBEC3B, APOBEC3C, APOBEC3F, APOD, APOE, APOL2, APOL4, APOL5, APOLD1, APOM, APOO, APP, APPL2, APRT, AQP3, AQP6, AQP7, AQR, ARAF,
ARAP1, ARAP2, ARC, ARF1, ARF3, ARF4, ARF5, ARF6, ARFGAP2, ARFGEF2, ARFRP1, ARG2, ARHGAP10, ARHGAP11A, ARHGAP11B, ARHGAP12, ARHGAP19, ARHGAP19-SLIT1, ARHGAP20, ARHGAP21, ARHGAP22, ARHGAP24, ARHGAP26, ARHGAP27, ARHGAP29,
ARHGAP4, ARHGAP40, ARHGAP42, ARHGAP6, ARHGDIA, ARHGEF1, ARHGEF12, ARHGEF16, ARHGEF17, ARHGEF18, ARHGEF2, ARHGEF26, ARHGEF26-AS1, ARHGEF3, ARHGEF39, ARHGEF40, ARID1A, ARID2, ARID4B, ARID5A, ARIH1, ARIH2, ARIH2OS, ARK2N, ARL15,
ARL2, ARL2-SNX15, ARL2BP, ARL3, ARL4A, ARL5C, ARL6, ARL6IP1, ARL6IP6, ARL8B, ARMC10, ARMC12, ARMC5, ARMC6, ARMCX6, ARMH1, ARNT2, ARPC1A, ARPC3, ARPC5, ARPC5L, ARRB1, ARRB2, ARRDC1-AS1, ARRDC3,
ARSA, ARSB, ARSD, ARSI, ARSJ, ARSK, ART4, ARTN, ARV1, ASAH1, ASAP1-IT1, ASAP2, ASAP3, ASB6, ASB8, ASB9P1, ASCL2, ASF1A, ASF1B, ASGR1, ASH1L, ASIC1, ASL, ASNSD1, ASPHD1,
ASS1, ASTL, ASTN2, ATAD1, ATAD2, ATAD2B, ATCAY, ATE1, ATF1, ATF2, ATF4, ATF6, ATF7IP, ATG101, ATG12, ATG13, ATG16L1, ATG16L2, ATG2A, ATG3, ATG4B, ATG4D, ATG5, ATL1, ATL2,
ATL3, ATM, ATMIN, ATN1, ATOH7, ATOH8, ATOX1, ATP10A, ATP10D, ATP11A, ATP12A, ATP13A1, ATP13A2, ATP1A1, ATP1B1, ATP1B3, ATP2A1, ATP2A2, ATP2A3, ATP2B4, ATP5F1A, ATP5F1D, ATP5F1E, ATP5MC2, ATP5MC3,
ATP5ME, ATP5MG, ATP5MJ, ATP5PO, ATP6V0A1, ATP6V0B, ATP6V0C, ATP6V0CP3, ATP6V0D1, ATP6V0E1, ATP6V0E2, ATP6V1A, ATP6V1B2, ATP6V1D, ATP6V1F, ATP6V1G1, ATP6V1G2, ATP7A, ATP7B, ATP8A1, ATP8B2, ATP8B3, ATP8B5P, ATP9A, ATP9B,
ATPAF2, ATRNL1, ATXN1, ATXN2, ATXN2L, ATXN3, ATXN7L1, ATXN7L2, ATXN7L3B, AUH, AURKAIP1, AVEN, AVIL, AVPI1, AVPR1A, AVPR1B, AXDND1, AXIN1, AXIN2, AZGP1P1, AZI2, AZIN1, B2M, B3GALNT1, B3GALNT2,
B3GALT4, B3GALT6, B3GAT2, B3GAT3, B3GLCT, B3GNT2, B3GNT7, B3GNT9, B4GALNT1, B4GALT1, B4GALT3, B4GALT4, B4GALT6, B4GALT7, BAALC, BAALC-AS2, BACC1, BACE1, BACE2, BACH2, BAD, BAG1, BAG2, BAG3, BAHCC1,
BAHD1, BAIAP2L1, BAK1, BAMBI, BANF1, BANK1, BANP, BAP1, BARX2, BASP1, BATF2, BATF3, BAX, BAZ1A, BAZ2A, BBIP1, BBLN, BBOX1, BBS10, BBS12, BBS2, BBS4, BBS5, BBS9, BCAM,
BCAP29, BCAP31, BCAR3, BCAS4, BCAT1, BCAT2, BCKDHA, BCL11A, BCL11B, BCL2, BCL2L1, BCL2L10, BCL2L11, BCL2L12, BCL2L13, BCL6B, BCL7C, BCLAF1, BCO2, BCOR, BCR, BCRP2, BCS1L, BDH2, BDKRB1,
BDNF, BDNF-AS, BDP1, BECN1, BEND3, BEND4, BEND6, BEST4, BEX1, BEX5, BGN, BHLHE40, BHLHE41, BHMT, BICC1, BICD1, BICD2, BICDL1, BICDL2, BICDL3P, BIK, BIN1, BIRC2, BIRC3, BIRC7,
BIVM, BKGD, BLID, BLM, BLOC1S3, BLOC1S4, BLOC1S5, BLOC1S5-TXNDC5, BLVRB, BMAL1, BMF, BMP1, BMP2K, BMP4, BMP8A, BMPER, BMPR1A, BMPR1B, BNC2, BNIP1, BNIP2, BNIP3L, BOD1, BOD1L1, BOLA3,
BOLA3-DT, BOLL, BORCS6, BPGM, BPI, BPIFA2, BPTF, BRAF, BRAP, BRAT1, BRCA1, BRD4, BRD7, BRD8, BRF2, BRI3, BRI3BP, BRINP3, BRIX1, BRMS1L, BRPF3, BRSK2, BRWD3, BSCL2, BSDC1,
BTBD1, BTBD17, BTBD18, BTBD19, BTBD7, BTBD8, BTC, BTD, BTF3, BTG1, BTG2, BTG3, BTG4, BTN2A1, BTN2A3P, BUB1, BUB3, BYSL, BZW1, C10orf88, C10orf90, C10orf95, C11orf16, C11orf24, C11orf86,
C12orf42, C12orf43, C12orf56, C12orf57, C14orf119, C14orf132, C15orf40, C16orf86, C16orf95, C17orf100, C17orf75, C18orf54, C19orf12, C19orf25, C19orf44, C19orf73, C1GALT1, C1orf115, C1orf122, C1orf159, C1orf174, C1orf198, C1orf21, C1orf210, C1orf220,
C1orf35, C1orf50, C1orf52, C1orf54, C1orf56, C1QB, C1QBP, C1QC, C1QL1, C1QL2, C1QL3, C1QL4, C1QTNF1, C1R, C1RL, C1RL-AS1, C1S, C20orf203, C20orf96, C21orf58, C2CD3, C2CD4A, C2CD4B, C2CD5, C2orf42,
C2orf68, C2orf69, C3orf18, C3orf36, C3orf49, C3orf52, C4orf36, C4orf46, C5orf15, C5orf22, C5orf24, C6orf141, C6orf62, C6orf89, C7orf57, C8G, C8orf34, C8orf82, C9orf163, C9orf40, C9orf43, C9orf50, C9orf72, CA1, CA10,
CA11, CA13, CA14, CA2, CA5B, CA9, CAAP1, CAB39, CAB39L, CABCOCO1, CABLES2, CABP1, CACHD1, CACNA1D, CACNA1H, CACNA1S, CACNA2D1, CACNA2D3, CACNB3, CACNG7, CACYBP, CAD, CADM1, CADM2, CADPS,
CADPS2, CAGE1, CALB2, CALCB, CALCRL, CALM2, CALR, CALR3, CAMK1D, CAMK1G, CAMK2B, CAMK2D, CAMK2N1, CAMK4, CAMKK1, CAMKK2, CAMLG, CAMTA1, CAMTA2, CAND1, CAP1, CAPN1, CAPN10, CAPN15, CAPN5,
CAPN7, CAPNS1, CAPRIN2, CAPSL, CAPZA2, CARD9, CARHSP1, CARINH, CARM1, CARNMT1, CARS2, CASC2, CASD1, CASK, CASKIN1, CASKIN2, CASP10, CASP2, CASP3, CASP6, CASP7, CASP8, CASR, CAST, CATIP,
CATSPER4, CATSPERD, CATSPERG, CATSPERT, CAV1, CAV2, CBL, CBLL1, CBLN2, CBR4, CBS, CBX2, CBX3, CBX4, CBX6, CBX8, CBY3, CC2D1B, CC2D2B, CCBE1, CCDC102A, CCDC107, CCDC110, CCDC117, CCDC120,
CCDC124, CCDC127, CCDC14, CCDC142, CCDC144A, CCDC144BP, CCDC144CP, CCDC144NL, CCDC148, CCDC149, CCDC150, CCDC163, CCDC171, CCDC175, CCDC177, CCDC178, CCDC18, CCDC180, CCDC184, CCDC24, CCDC28B, CCDC33, CCDC38, CCDC39, CCDC40,
CCDC42, CCDC43, CCDC47, CCDC59, CCDC6, CCDC63, CCDC66, CCDC69, CCDC7, CCDC71, CCDC71L, CCDC73, CCDC8, CCDC80, CCDC82, CCDC83, CCDC85A, CCDC85B, CCDC85C, CCDC87, CCDC88A, CCDC88B, CCDC88C, CCDC90B, CCDC92,
CCDC93, CCDC97, CCDC9B, CCER1, CCL1, CCL27, CCN1, CCN2, CCNA2, CCNB1, CCNB2, CCND1, CCNDBP1, CCNE2, CCNF, CCNG1, CCNG2, CCNH, CCNI2, CCNJ, CCNK, CCNL1, CCNL2, CCNO, CCNT1,
CCNT2, CCP110, CCPG1, CCR1, CCR10, CCS, CCSER1, CCT2, CCT3, CCT6A2P, CCT6A3P, CCT6B, CCT7, CCZ1, CCZ1B, CD14, CD151, CD160, CD164, CD1B, CD200, CD22, CD24, CD274, CD276,
CD2BP2, CD300LB, CD300LG, CD320, CD38, CD40, CD44, CD55, CD58, CD6, CD63, CD72, CD74, CD80, CD82, CD83, CD8A, CDADC1, CDC14A, CDC20, CDC20B, CDC25B, CDC26, CDC27, CDC34,
CDC37, CDC37L1, CDC40, CDC42BPA, CDC42BPG, CDC42EP1, CDC42EP2, CDC42EP4, CDC42SE1, CDC42SE2, CDC7, CDC73, CDCA4, CDCA5, CDCA7, CDCA7L, CDCA8, CDH1, CDH11, CDH12, CDH13, CDH2, CDH23, CDH24, CDH4,
CDIPT, CDK10, CDK11A, CDK11B, CDK13, CDK14, CDK15, CDK17, CDK18, CDK20, CDK2AP1, CDK2AP2, CDK3, CDK5, CDK5RAP1, CDK5RAP3, CDK8, CDK9, CDKL4, CDKN1A, CDKN1C, CDKN2A, CDKN2A-AS1, CDKN2AIP, CDKN2B,
CDKN2B-AS1, CDKN2C, CDKN2D, CDKN3, CDON, CDPF1, CDR2, CDR2L, CDRT15P3, CDS2, CDV3, CDX1, CDYL2, CEACAM1, CEACAM3, CEACAM5, CEACAM6, CEACAM8, CEBPA, CEBPB, CEBPD, CEBPE, CEBPG, CEBPZ, CECR3,
CEL, CELF1, CELF3, CELSR1, CELSR2, CELSR3, CEMIP, CEMP1, CEND1, CENPA, CENPB, CENPF, CENPH, CENPL, CENPM, CENPN, CENPO, CENPS, CENPS-CORT, CENPV, CENPW, CEP104, CEP120, CEP126, CEP135,
CEP152, CEP162, CEP19, CEP350, CEP57, CEP57L1, CEP70, CEP76, CEP85, CEP95, CERCAM, CERK, CERKL, CERS1, CERS5, CERS6, CES3, CES4A, CES5AP1, CETN3, CETN4P, CFAP161, CFAP184, CFAP20, CFAP206,
CFAP210, CFAP276, CFAP299, CFAP410, CFAP418, CFAP46, CFAP52, CFAP58, CFAP61, CFAP68, CFAP69, CFAP73, CFAP77, CFAP90, CFAP97D1, CFD, CFDP1, CFL1, CFL1P1, CFLAR, CFLAR-AS1, CFTR, CGB1, CGB2, CGB7,
CGN, CGNL1, CGRRF1, CH25H, CHAC1, CHAF1A, CHAMP1, CHCHD10, CHCHD4, CHCHD5, CHCHD6, CHCT1, CHD1L, CHD2, CHD3, CHD5, CHD9, CHDH, CHEK1, CHGB, CHL1, CHLSN, CHMP4A, CHMP4B, CHMP4C,
CHMP5, CHN1, CHN2, CHP1, CHPF, CHPT1, CHRM1, CHRNA3, CHRNA5, CHRNA7, CHRNB4, CHRND, CHRNE, CHST11, CHST12, CHST13, CHST15, CHST2, CHST7, CHST9, CHSY3, CHTF18, CHUK, CIAO1, CIART,
CIB1, CIB2, CIDEA, CIDEB, CILP, CIMAP2, CIMIP2C, CIMIP5, CIRBP, CIRBP-AS1, CIROZ, CISD3, CISH, CITED2, CITED4, CIZ1, CKAP2, CKAP2L, CKB, CKLF, CKLF-CMTM1, CKMT2, CKS1B, CLASP2, CLCF1,
CLCN2, CLCN3, CLDN1, CLDN11, CLDN2, CLDN23, CLDN4, CLDN6, CLDN9, CLEC11A, CLEC12B, CLEC14A, CLGN, CLIC3, CLIC4, CLIC6, CLIP1, CLIP3, CLMB, CLN3, CLN6, CLOCK, CLPB, CLSPN, CLSTN2,
CLSTN3, CLTA, CLTB, CLU, CLUHP3, CLUL1, CLXN, CLYBL, CMIP, CMKLR1, CMPK1, CMPK2, CMSS1, CMTM2, CMTM3, CMTM4, CMTM7, CMTM8, CNDP2, CNEP1R1, CNIH1, CNIH3, CNKSR1, CNKSR3, CNN3,
CNNM2, CNNM3, CNNM4, CNOT10, CNOT11, CNOT3, CNOT4, CNOT6L, CNOT7, CNOT8, CNP, CNPPD1, CNPY1, CNPY3, CNPY4, CNR1, CNTFR, CNTN4, CNTN5, CNTNAP1, CNTNAP2, CNTNAP3B, CNTNAP4, CNTROB, COA1,
COBL, COBLL1, COG1, COG2, COG3, COG6, COG8, COIL, COL11A1, COL12A1, COL13A1, COL14A1, COL16A1, COL18A1, COL19A1, COL1A1, COL1A2, COL20A1, COL21A1, COL22A1, COL23A1, COL26A1, COL27A1, COL2A1, COL4A1,
COL4A2, COL5A1, COL5A2, COL6A1, COL6A2, COL6A4P1, COL8A1, COL8A2, COL9A2, COLCA1, COLEC11, COLGALT1, COMMD10, COMMD2, COMMD6, COMMD7, COMMD8, COMTD1, COPA, COPB2, COPG1, COPRS, COPS4, COPS5, COPS7B,
COPS8, COPZ1, COPZ2, COQ10A, COQ10B, COQ2, COQ5, COQ6, COQ8B, CORIN, CORO1C, CORO2A, CORO2B, CORO7, CORO7-PAM16, COTL1, COX11, COX14, COX15, COX20, COX4I1, COX5A, COX6A1, COX6C, COX7A2L,
COX7B, COX8A, COXFA4L3, CPA1, CPAP, CPE, CPEB1, CPEB2, CPEB3, CPED1, CPLANE1, CPN2, CPNE1, CPNE2, CPNE3, CPNE4, CPNE7, CPNE8, CPS1-IT1, CPSF1, CPSF7, CPT1C, CPT2, CPVL, CPXM1,
CPZ, CR2, CRABP2, CRACR2A, CRAT, CRB2, CRBN, CRCP, CREB1, CREB3, CREB3L1, CREB3L2, CREB3L4, CREB5, CREBRF, CREBZF, CREG2, CRELD1, CREM, CRH, CRHBP, CRIM1, CRIP1, CRIP3, CRIPT,
CRISPLD1, CRK, CRKL, CRLF3, CRNDE, CRY1, CRY2, CRYBA2, CRYBB2P1, CRYBG1, CRYM, CRYZ, CSDE1, CSF3, CSGALNACT2, CSHL1, CSK, CSMD3, CSNK1A1, CSNK1D, CSNK1E, CSNK1G1, CSNK2A2, CSPP1, CSRNP1,
CSRNP2, CSRP1, CSRP2, CST3, CST9, CSTF3, CT45A1, CT45A6, CT62, CTBP2, CTCF, CTCFL, CTDNEP1, CTDSPL2, CTF1, CTHRC1, CTIF, CTNNA1, CTNNA2, CTNNA3, CTNNB1, CTNND1, CTNND2, CTPS1, CTPS2,
CTR9, CTRL, CTSA, CTSD, CTSH, CTSL, CTSL3P, CTSO, CTTNBP2, CTTNBP2NL, CTU1, CTXN1, CUEDC1, CUL4A, CUL5, CUL7, CUTA, CUTC, CUX1, CUX2, CWC27, CWF19L2, CX3CL1, CXADR, CXCL1,
CXCL12, CXCL2, CXCL3, CXCL5, CXCL6, CXCR4, CXorf58, CXorf66, CXXC1, CXXC5, CYB561, CYB561D1, CYB5A, CYB5D1, CYB5D2, CYB5R1, CYB5R3, CYB5R4, CYBRD1, CYC1, CYFIP2, CYLD, CYP1B1, CYP20A1, CYP24A1,
CYP26A1, CYP26C1, CYP27B1, CYP2A6, CYP2R1, CYP2U1, CYP3A7, CYP46A1, CYP4V2, CYP51A1, CYP7B1, CYREN, CYS1, CYSTM1, CYTH3, CYTH4, CYTL1, D2HGDH, DAAM1, DAAM2, DAB1, DAB2, DACT1, DACT3, DAD1,
DAGLA, DALRD3, DAP3, DAPK1, DAPK2, DAPK3, DARS2, DAZAP1, DAZAP2, DBIL5P, DBNDD1, DBP, DCAF12, DCAF13, DCAF16, DCAF17, DCAF5, DCC, DCDC1, DCHS2, DCLK2, DCLK3, DCLRE1A, DCLRE1B, DCLRE1C,
DCP1B, DCTD, DCTN1, DCTN2, DCTN6, DCTPP1, DCUN1D4, DCXR, DDAH1, DDAH2, DDB1, DDHD1, DDIAS, DDIT3, DDIT4, DDOST, DDX10, DDX11, DDX11L10, DDX18, DDX19B, DDX20, DDX21, DDX23, DDX27,
DDX31, DDX3X, DDX41, DDX42, DDX46, DDX47, DDX5, DDX55, DDX6, DDX60, DDX60L, DEAF1, DECR1, DECR2, DEDD, DEF6, DEF8, DEFB121, DEFB123, DEFB132, DEGS1, DEK, DENND1C, DENND2C, DENND3,
DENND4B, DENND5B, DENND6B, DENR, DEPDC1, DEPDC1B, DEPDC4, DEPDC7, DEPP1, DEPTOR, DESI1, DESI2, DET1, DFFB, DGAT1, DGAT2, DGCR2, DGCR5, DGCR6, DGKA, DGKD, DGKE, DGKH, DGKI, DHFR,
DHH, DHODH, DHPS, DHRS13, DHRS3, DHRS4, DHRS4-AS1, DHRS4L1, DHRS7, DHRS7B, DHTKD1, DHX29, DHX33, DHX34, DHX35, DHX38, DHX8, DHX9, DIAPH1, DIAPH2, DIP2B, DIPK2A, DIRAS1, DIRAS2, DIRAS3,
DIRC3, DIS3, DISP1, DISP2, DKC1, DKK1, DKK2, DKKL1, DLEC1, DLEU1, DLG1, DLG4, DLG5, DLGAP1, DLGAP4, DLK2, DLL3, DLL4, DLX1, DLX2, DLX3, DMAC2, DMAC2L, DMC1, DMD,
DMKN, DMRT2, DMRT3, DMRTA1, DMTN, DMXL2, DNAAF1, DNAAF19, DNAAF2, DNAAF3, DNAAF9, DNAH10, DNAH11, DNAH12, DNAH14, DNAH3, DNAH7, DNAI7, DNAJA2, DNAJB14, DNAJB2, DNAJB5, DNAJC11, DNAJC15, DNAJC17,
DNAJC22, DNAJC24, DNAJC25, DNAJC25-GNG10, DNAJC27, DNAJC27-AS1, DNAJC6, DNAJC9, DNAJC9-AS1, DNASE1, DNASE1L2, DNASE2, DNER, DNLZ, DNM1, DNM2, DNMBP, DNMT3A, DNMT3B, DNPEP, DNPH1, DNTTIP1, DOC2GP, DOCK3, DOCK5,
DOCK6, DOCK8, DOCK8-AS1, DOCK9, DOK2, DOK5, DOP1A, DPAGT1, DPEP3, DPF2, DPF3, DPH1, DPH6, DPH7, DPP3, DPP7, DPP8, DPP9, DPY19L1, DPY19L2P3, DPY30, DPYS, DPYSL3, DPYSL5, DRAM1,
DRAXIN, DRC12, DRC2, DRC8, DRD1, DRD3, DRD4, DRG2, DROSHA, DSC2, DSE, DSEL, DSG2, DSN1, DSP, DSTN, DTD1, DTL, DTNBP1, DTWD1, DTWD2, DTX4, DUSP1, DUSP10, DUSP11,
DUSP12, DUSP13B, DUSP14, DUSP16, DUSP18, DUSP2, DUSP23, DUSP28, DUSP3, DUSP4, DUSP5, DUSP7, DUT, DVL1, DYDC1, DYDC2, DYM, DYNC1I1, DYNC1LI2, DYNC2H1, DYNLL1, DYNLL2, DYRK1A, DYRK2, DYRK3,
DYSF, DZIP1L, DZIP3, E2F1, E2F2, E2F3, E2F5, E4F1, EAF1, EAF2, EARS2, EBF2, EBI3, ECD, ECE2, ECEL1, ECHDC1, ECHDC2, ECI1, ECI2, ECSIT, EDAR, EDARADD, EDEM2, EDIL3,
EDN1, EDN2, EEA1, EEF1A1, EEF1D, EEF2, EEF2K, EFCAB10, EFCAB11, EFCAB13, EFEMP1, EFEMP2, EFHC1, EFHD1, EFNA1, EFNA3, EFNA4, EFNA5, EFNB1, EFNB2, EFR3B, EGFEM1P, EGFLAM, EGFR, EGLN2,
EGR1, EGR2, EGR3, EGR4, EHBP1L1, EHD1, EHD2, EHD3, EHD4, EHMT1, EI24, EID2, EID2B, EIF1, EIF1AD, EIF1B, EIF2B4, EIF2B5, EIF2D, EIF2S1, EIF2S3, EIF3D, EIF3F, EIF3G, EIF3J,
EIF4A2, EIF4E, EIF4E2, EIF4EBP1, EIF4EBP2, EIF4EBP3, EIF4ENIF1, EIF4H, EIF5, EIF5A, EIF5A2, EIF5B, ELAC2, ELAVL3, ELAVL4, ELF3, ELF4, ELF5, ELFN1, ELFN2, ELK1, ELK4, ELL, ELL2, ELL3,
ELMO1, ELMO3, ELMOD1, ELMOD2, ELN, ELOF1, ELOVL1, ELOVL2, ELOVL4, ELOVL5, ELOVL7, ELP5, ELP6, EMB, EMC6, EMC8, EMC9, EMD, EME2, EMID1, EML3, EML5, EML6, EMP2, EMX2,
EMX2OS, ENC1, ENDOD1, ENDOG, ENG, ENKD1, ENO1, ENO1-AS1, ENOPH1, ENOSF1, ENOX1, ENPP1, ENPP4, ENTPD4, ENTPD6, ENTPD7, ENY2, EOGT, EOLA2, EOMES, EP300, EPAS1, EPB41L4A, EPCIP-AS1, EPOP,
ESS2, FAAP100, FAAP20, FAM120A2P, FAM194C, FAM241A, FAM241B, FIMP1, FMC1, FSAF1, FYB2, GOLM2, GON7, GPAT4, GRK2, HDHD5, HOATZ, HPF1, HROB, IFT38, INAVA, INTS15, IRX2-DT, KCNJ5-AS1, KNL1,
LIAT1, LINC01621, LINC02210, LINC02249, LINC02716, LINC02870, LINC02872, LINC02875, LINC02902, LINC02908, LINC02913, LINC03040, LTAP1, MACIR, MAIP1, MEIOC, MIDEAS, MIR1915HG, MIR646HG, MISO1, MIX23, MOSMO, MRNIP, MTNAP1, MTRES1,
MUCL3, MYG1, NAXD, NCBP3, NICOL1, NKAPD1, NOCT, ODAD1, ODAD3, ODAPH, ODR4, PCOTH, PGCKA1, PIERCE1, POLR1G, POPDC1, POPDC1-AS1, POU2AF3, PRMT2IP, RAB5IF, RBIS, REX1BD, RIGI, RIOX1, RRM2,
RTL10, S1PR3, SAXO5, SGF29, SLC49A4, SLIRP-OT1, SMIM29, SNORC, SOFU1, SPACDR, SPMIP3, SPMIP4, SPOUT1, SPRING1, STMP1, STUM, TEDC1, TEX55, TLE5, TMEM121B, TMEM132E-DT, TMEM250, TMEM266, TMEM267, TRAPPC14,
TRIR, TRMO, TSPOAP1, UQCC4, UQCC6, UTP25, VMA22, VPS35L, VSIR, WHRN, XTBD1, YJU2, YWHAH-AS1, ZFTA, ZFTRAF1
